Organism: Homo sapiens
Source: Harmonizome dataset CCLE Cell Line Gene Mutation Profiles
Set type: cell line
Association: gene-cell line associations by mutation of gene in cell line
Measurement: gene mutation by hybrid capture sequencing

Genes (46):
TAOK1 ADAM28 FBN1 NOTCH4 TNRC6B MAP3K14 STK31 EPHA6 TEC NCAM1 NEK9 TRIM36 AKAP12 SORL1 CEP43 CDC42BPA ITPR1 ADAM29 ZNF423 MAML3 MAF RECQL4 NR1H2 MAP3K5 FH
ADAM17 BTG1 MYLK GRIA3 MAP3K1 VEGFC EIF4E CSNK1G1 CDH11 GUCY2C AAK1 LDLR DAXX F12 CLTCL1 PRKDC NCOA3 NFIA TRIM33 BRD2 NEK3

Gene list: JL1
cell line derived from pleura (Cancer Cell Line Encyclopedia)
